Organism: Mus musculus
Source: Gene Ontology annotations
Aspect: molecular function
Evidence codes: EXP inferred from experiment; IEA electronic annotation; ISO sequence orthology; ISS sequence or structural similarity

Genes annotated directly (3):
- Ep300 (E1A binding protein p300): enables, EXP PMID:27105113; IEA; ISO
- Kat2a (K(lysine) acetyltransferase 2A): enables, IEA
- Kat5 (K(lysine) acetyltransferase 5): enables, ISS; IEA; ISO

GO term: peptide butyryltransferase activity
Catalysis of the reaction: butyryl-CoA + lysine in peptide = CoA + N-butyryl-lysine-peptide.
Identifier: GO:0140065
Parent terms: is a acyltransferase activity, transferring groups other than amino-acyl groups
Child terms with annotated genes: histone butyryltransferase activity (1)
